Organism: Homo sapiens
Source: Harmonizome dataset Pathway Commons Protein-Protein Interactions
Set type: interacting protein
Association: protein-protein associations from low-throughput or high-throughput protein-protein interaction data
Measurement: association by data aggregation

Genes (247):
ACTA1 ACTA2 ACTB ACTBL2 ACTC1 ACTG1 ACTG2 ACTN2 ACTN3 ADGRV1 ADSL AIMP2 ALDOA AMPD1 ANKFY1 ANKRD18A APC ARG1 ARHGEF17 ARHGEF2 ASNS ATG13 ATP5F1A AXIN1 BACH1
BANF1 BANK1 BBS9 CACNA1S CALM1 CALML3 CAMSAP2 CAMSAP3 CBL CBR1 CCDC77 CCNT1 CDC14A CDC42EP1 CDK17 CELF1 CELF2 CEP250 CKB CLASP2 COPA CROCC CSNK1A1 CSNK1D CSNK1E
CSNK2A1 CSTF1 CTNNA1 CTNNB1 DES DGKD DIAPH3 DSC1 DYNLL2 EIF4G2 ELAVL1 ENKD1 ERI2 ETFA EXOC1 EXOC2 EXOC3 EXOC4 EXOC5 EXOC6 EXOC7 EXOC8 FABP4 FAM110B FKBP4
FLII FOXO3 FRG1 FYTTD1 GIPC1 GRIA4 GSK3B H1-0 H1-2 H1-3 H1-4 H1-6 H2AC13 H2AX H2BC5 H4C6 HADHA HADHB HERC1 HIRA HK1 HLTF HMMR HNRNPA2B1 HNRNPC
HNRNPF HNRNPH1 HNRNPUL1 HSD17B4 HSP90AA1 HSPA1B HSPB1 IQCB1 IQGAP3 KLHL40 KRT17 KRT18 KRT31 KRT33B KRT34 KRT77 KRT8 KRT81 KRT85 LAGE3 LARS1 LGALS7B LMNA LONP1 LRPPRC
LRRC15 LRRFIP2 LSM2 LSM4 LSM6 MAGOH MAP2 MATR3 MEPCE MSH6 MYBBP1A MYH11 MYH13 MYH3 MYH4 MYH7 MYH9 MYL12A MYL3 MYLK MYLK2 MYLK3 MYO1C NAA38 NARF
NOL8 NPM1 OBSCN OGT OTUD4 PA2G4 PCM1 PCMTD2 PDCD7 PGAM2 PGK1 PHF5A PIMREG PLEC PPIH PRKCE PRKDC PRPF3 PRPF31 PRPF4 PSMD11 PTBP1 PTBP2 PTBP3 PTK2B
PUF60 PUM1 RALA RALY RB1CC1 RBM14 RBM4 RBMS1 RHOA RHOB RHOC RNF40 RNPC3 RPA1 RPS3 RRP36 S100A4 SACK1D SACK1H SACS SCN3A SELENBP1 SETX SF3A1 SF3B1
SF3B2 SNRNP48 SRRM1 SSRP1 STIP1 SUGP2 SUPT16H SVIL TAF15 TARDBP TARS1 TCF20 TENT4A TEX15 TGIF2LY TMEM33 TMTC2 TPM1 TRIM21 TRIM33 TSC2 TTN TUBB2A TUT1 UBA5
UBAC1 UBC UNC45A UPF1 USP15 USP42 VARS1 VASP VIM VIPAS39 VPS33B VSIG8 XIRP1 XPC XRCC5 XRCC6 YWHAE YWHAG YWHAH YWHAQ YWHAZ ZMAT5

Gene list: MYH2
myosin, heavy chain 2, skeletal muscle, adult. Myosins are actin-based motor proteins that function in the generation of mechanical force in eukaryotic cells. Muscle myosins are heterohexamers composed of 2 myosin heavy chains and 2 pairs of nonidentical myosin light chains. This gene encodes a member of the class II or conventional myosin heavy chains, and functions in skeletal muscle contraction. This gene is found in a cluster of myosin heavy chain genes on chromosome 17. A mutation in this gene results in inclusion body myopathy-3. Multiple alternatively spliced variants, encoding the same protein, have been identified. [provided by RefSeq, Sep 2009] (NCBI Entrez Gene Database, 4620)
Link: http://www.ncbi.nlm.nih.gov/gene/4620
